Neomys anomalus: curated Gene Ontology annotations
Source: UniProt-GOA
Evidence codes: ISS sequence or structural similarity

cytoplasm (cellular component, GO:0005737)
- SRY (Sex-determining region Y protein): located in, ISS

mitochondrial inner membrane (cellular component, GO:0005743)
- MT-CYB (Cytochrome b): located in, ISS

nuclear speck (cellular component, GO:0016607)
- SRY: located in, ISS

nucleus (cellular component, GO:0005634)
- SRY: located in, ISS
